# Status Dysraphicus

Organism: Homo sapiens
Source: DisGeNET, all sources
Class: Congenital Abnormality

Score 0.3 or more (12):
- CFL1 (cofilin 1)
- CHKA (choline kinase alpha)
- FGFR2 (fibroblast growth factor receptor 2)
- MTHFR (methylenetetrahydrofolate reductase)
- PAX3 (paired box 3)
- PCMT1 (protein-L-isoaspartate (D-aspartate) O-methyltransferase)
- PCYT1A (phosphate cytidylyltransferase 1A, choline)
- PDGFRA (platelet derived growth factor receptor alpha)
- PON1 (paraoxonase 1)
- CCL2 (C-C motif chemokine ligand 2)
- TXN2 (thioredoxin 2)
- VANGL2 (VANGL planar cell polarity protein 2)

UMLS: C0038219
